Organism: Mus musculus
Source: SMPDB, Enrichment Map gene sets
Note: members projected from human orthologs

Genes (31):
- Nfkbia (nuclear factor of kappa light polypeptide gene enhancer in B cells inhibitor, alpha)
- Tab3 (TGF-beta activated kinase 1/MAP3K7 binding protein 3)
- Tollip (toll interacting protein)
- Map2k4 (mitogen-activated protein kinase kinase 4)
- Chuk (conserved helix-loop-helix ubiquitous kinase)
- Ikbkb (inhibitor of kappaB kinase beta)
- Mapk8 (mitogen-activated protein kinase 8)
- Map3k1 (mitogen-activated protein kinase kinase kinase 1)
- Tlr8 (toll-like receptor 8)
- Tlr7 (toll-like receptor 7)
- Tlr6 (toll-like receptor 6)
- Ecsit (ECSIT signalling integrator)
- Tab1 (TGF-beta activated kinase 1/MAP3K7 binding protein 1)
- Myd88 (myeloid differentiation primary response gene 88)
- Tlr5 (toll-like receptor 5)
- Traf6 (TNF receptor-associated factor 6)
- Map3k7 (mitogen-activated protein kinase kinase kinase 7)
- Tlr3 (toll-like receptor 3)
- Tlr4 (toll-like receptor 4)
- Tirap (toll-interleukin 1 receptor (TIR) domain-containing adaptor protein)
- Tlr9 (toll-like receptor 9)
- Tlr2 (toll-like receptor 2)
- Ikbkg (inhibitor of kappaB kinase gamma)
- Tlr1 (toll-like receptor 1)
- Nfkb1 (nuclear factor of kappa light polypeptide gene enhancer in B cells 1, p105)
- Ly96 (lymphocyte antigen 96)
- Tab2 (TGF-beta activated kinase 1/MAP3K7 binding protein 2)
- Rela (Rela proto-oncogene, NFKB subunit)
- Mapk14 (mitogen-activated protein kinase 14)
- Cd14 (CD14 antigen)
- Irak1 (interleukin-1 receptor-associated kinase 1)

Pathway: Toll-Like Receptor Pathway 2
Identifier: SMP0069593
